decreased diastolic filling velocity
Mus musculus, Mouse Genome Informatics, Mammalian Phenotype annotations of single-gene genotypes

reduction in the rate of fluid inflow to the heart during diastole compared to controls; usually measured in the left ventricle; altered filling velocity often contributes to various cardiovascular disorders

Identifier: MP:0004011
Synonyms: reduced diastolic filling velocity
Parent terms: is a abnormal diastolic filling velocity

Genes whose perturbation gives this phenotype (3):
- Cox6a2 (cytochrome c oxidase subunit 6A2): Cox6a2<tm1Djg>/Cox6a2<tm1Djg> PMID:11788423
- Ttn (titin): Ttn<tm1Mgot>/Ttn<tm1Mgot> PMID:17360664
- Xirp2 (xin actin-binding repeat containing 2): Xirp2<tm1Jl>/Xirp2<tm1Jl> PMID:20360251
